# Arhgef10

Organism: Mus musculus
Source: miEAA, NPInter precursor

microRNAs (2):
- mmu-mir-302a
- mmu-mir-375
